nuclear envelope
Caenorhabditis elegans, Gene Ontology annotations

The double lipid bilayer that encloses the nucleus, separating its contents from the cytoplasm. It consists of an inner and outer nuclear membrane, with an intermembrane space (20-40 nm wide, also called the perinuclear space) between them. The envelope is supported by the nuclear lamina and contains nuclear pore complexes, which regulate molecular transport.

Identifier: GO:0005635
Parent terms: is a organelle envelope; part of nucleus; part of endomembrane system
Child terms with annotated genes: nuclear pore (40); nuclear lamina (14); nuclear membrane (46); microtubule organizing center attachment site (3); nuclear membrane protein complex (3)
Aspect: cellular component
Evidence codes: EXP inferred from experiment; IBA biological aspect of ancestor; IDA direct assay; IEA electronic annotation; ISS sequence or structural similarity

Genes annotated directly (49):
- wee-1.3 (Membrane-associated tyrosine- and threonine-specific cdc2-inhibitory kinase wee-1.3): located in, IDA PMID:25298536
- anc-1 (Calponin-homology (CH) domain-containing protein;KASH domain-containing protein;Nuclear anchorage protein 1): is active in, IBA | located in, IDA PMID:12169658; IDA PMID:26506308
- fic-1 (Protein adenylyltransferase fic-1): located in, IDA PMID:27138431
- lpin-1 (LNS2/PITP domain-containing protein): located in, IDA PMID:19494125
- him-8 (C2H2-type domain-containing protein): located in, IDA PMID:16360035
- vrk-1 (Serine/threonine-protein kinase VRK1): located in, IDA PMID:17170708
- rtcb-1 (RNA-splicing ligase RtcB homolog): located in, ISS PMID:25366321
- rack-1 (Small ribosomal subunit protein RACK1): located in, IDA PMID:19158384
- ima-2 (Importin subunit alpha-2): located in, IDA PMID:12221121; IEA
- ima-3 (Importin subunit alpha-3): located in, IDA PMID:11311162
- amph-1 (Amphiphysin): located in, IDA PMID:26506308
- sep-1 (Separin homolog sep-1): located in, IDA (existence overlaps diplotene; existence overlaps meiotic prophase I) PMID:23401519
- mel-28 (Protein mel-28): located in, IDA (existence overlaps mitotic telophase) PMID:16950114; IDA PMID:17235358; EXP PMID:27341616; EXP PMID:35852146; 1 more
- pot-1 (Protection of telomeres homolog 1): located in, EXP PMID:24297748; IEA
- sir-2.4 (NAD-dependent protein deacetylase sir-2.4): located in, IDA PMID:24013546
- npp-15 (Nuclear pore complex protein 15): located in, EXP PMID:16950114; EXP PMID:35852146; IEA
- klc-2 (Kinesin light chain): located in, IDA PMID:19605495; IEA
- cnep-1 (CTD nuclear envelope phosphatase 1 homolog): located in, IDA PMID:24449268; EXP PMID:32271860; ISS; IEA
- maco-1 (Macoilin): located in, IDA PMID:21437263
- dhc-1 (Dynein heavy chain, cytoplasmic): located in, IDA PMID:15616192
- kdp-1 (KASH (Klarsicht/ANC-1/Syne Homology) Domain Protein): located in, IDA PMID:19638405
- baf-1 (Barrier-to-autointegration factor 1): located in, IDA PMID:15728376; IDA PMID:17170708; IDA PMID:17698609
- lem-4 (Ankyrin repeat and LEM domain-containing protein 2 homolog): located in, IDA PMID:22770216
- npp-19 (Nucleoporin NUP35): located in, IDA PMID:19146848
- npp-11 (Nsp1_C domain-containing protein): located in, IDA PMID:16325795
- lem-2 (LEM protein 2): is active in, IBA | located in, IDA PMID:10982402; EXP PMID:16950114; IDA PMID:21176223; IDA PMID:25653391; 3 more
- ncbp-2 (Nuclear cap-binding protein subunit 2): located in, IDA PMID:16207815
- dlc-1 (Dynein light chain 1, cytoplasmic): located in, EXP PMID:27864381; IEA
- zyg-12 (Zygote defective protein 12): located in, IDA PMID:14697201
- unc-84 (Nuclear migration and anchoring protein unc-84): is active in, IBA | located in, IDA PMID:11748140; IDA PMID:11907270; IDA PMID:16481402; IEA
- sun-1 (Sun domain-containing protein 1): is active in, IBA | located in, IDA PMID:17543861; EXP PMID:24297748; IEA; ISS PMID:14697201
- lmn-1 (Lamin-1): located in, IDA PMID:11071918; IDA PMID:11907270; EXP PMID:16950114; IEA
- npp-18 (Nucleoporin SEH1): located in, EXP PMID:35852146; IEA
- swsn-2.2 (SWI/SNF chromatin-remodeling accessory subunit 2): located in, IDA PMID:26739451; IEA
- unc-83 (KASH domain-containing protein;Nuclear migration protein unc-83): located in, IDA PMID:11748140; IDA PMID:16481402; IDA PMID:19605495
- chmp-7 (CHMP7 winged helix domain-containing protein): is active in, IBA | located in, IEA
- unc-116 (Kinesin heavy chain): located in, IDA PMID:19605495
- emr-1 (Emerin homolog 1): located in, IDA PMID:11907270; EXP PMID:16950114; IDA PMID:18162544; IDA PMID:25653391; 1 more
- nxf-1 (Nuclear RNA export factor 1): located in, IDA PMID:11142376; IEA
- clip-1 (CAP-Gly domain-containing linker protein 1 homolog): located in, IDA PMID:26506308
- npp-1 (Nucleoporin Nup54 alpha-helical domain-containing protein): located in, IDA PMID:16325795
- nhr-60 (Nuclear hormone receptor family member nhr-60): located in, IDA PMID:17579999
- sca-1 (Calcium-transporting ATPase): located in, IDA (part of body wall muscle cell) PMID:11559701
- paa-1 (putative serine/threonine-protein phosphatase PP2A regulatory subunit): located in, IDA PMID:23336080
- ubc-9 (SUMO-conjugating enzyme UBC9): located in, EXP PMID:25475837; IEA
- npp-10 (Nuclear pore complex protein Nup98): located in, EXP PMID:12937276; IDA PMID:20335358; EXP PMID:22238360; IEA
- ulp-1 (Sentrin-specific protease): located in, EXP PMID:25475837; IEA
- nud-2 (Protein nud-2): located in, IDA PMID:20005871; IEA
- samp-1 (Transmembrane protein 201 homolog): located in, IDA PMID:25057012

Genes annotated directly: is active in, IBA (9):
xpo-2, vps-32.1, mtig-1, vps-20, R12C12.5, nemp-1, tsr-1, C53B4.3, vps-60

Genes annotated directly: located in, IEA (8):
- bicd-1 (Protein bicaudal D homolog)
- egal-1 (Egalitarian protein homolog)
- H14A12.3 (Protein rogdi homolog)
- lis-1 (Lissencephaly-1 homolog)
- npp-5 (Nuclear pore complex protein 5)
- npp-8 (Nucleoporin Nup133/Nup155-like C-terminal domain-containing protein;Nucleoporin Nup133/Nup155-like N-terminal domain-containing protein;Nucleoporin_N domain-containing protein)
- nxf-2 (Nuclear RNA export factor 2)
- ran-4 (putative nuclear transport factor 2)

Complexes and other annotated entities (1):
- unc-83-unc-84 LINC complex: located in, IDA PMID:16481402

Further genes annotated to more specific terms (60):
T10B11.5 npp-23 ifa-1 flr-1 ifb-1 nepr-1 gfrp-1 set-25 npp-3 npp-21 F54F2.9 H04D03.2 npp-16 rae-1 T01C3.2 npp-9 sir-2.1 glb-26 ran-1 ced-3 ifa-3 uad-2 npp-2 tmem-120 npp-13
xpo-7 ifc-1 npp-20 ifd-2 npp-24 gsp-2 ufd-2 npp-7 ifp-1 Y75B8A.6 cec-8 rpn-2 ima-1 ttn-1 Y69A2AR.16 ran-5 cmd-1 W08F4.3 cec-4 nxt-1 ifa-4 npp-22 vps-34 T16G12.6 ifc-2
npp-6 mua-6 cec-5 npp-4 ifd-1 npp-14 xpo-3 ifb-2 C09B8.4 npp-12
